LPCAT2
Homo sapiens, Harmonizome dataset Pathway Commons Protein-Protein Interactions

lysophosphatidylcholine acyltransferase 2. This gene encodes a member of the lysophospholipid acyltransferase family. The encoded enzyme may function in two ways: to catalyze the biosynthesis of platelet-activating factor (1-O-alkyl-2-acetyl-sn-glycero-3-phosphocholine) from 1-O-alkyl-sn-glycero-3-phosphocholine, and to catalyze the synthesis of glycerophospholipid precursors from arachidonyl-CoA and lysophosphatidylcholine. The encoded protein may function in membrane biogenesis and production of platelet-activating factor in inflammatory cells. The enzyme may localize to the endoplasmic reticulum and the Golgi. [provided by RefSeq, Feb 2009] (NCBI Entrez Gene Database, 54947)

Link: http://www.ncbi.nlm.nih.gov/gene/54947
Set type: interacting protein
Association: protein-protein associations from low-throughput or high-throughput protein-protein interaction data
Measurement: association by data aggregation

Genes (591):
AARS1, ABCD1, ACLY, ACOT8, ACTB, ACTG1, ACTG2, ACTN1, ACTN2, ACTN3, ACTN4, ADD1, ADK, AFG3L2, AGPAT5, AGR2, AHCY, AIMP1, AKT1, ALAD, ALB, ALDH18A1, ALDH1L2, ALDH2, ALDOA,
ANGPT2, ANKAR, ANXA1, ANXA2, AP1B1, AP2A2, AP2B1, AP3B1, APEH, ARHGAP4, ARHGEF10L, ARHGEF2, ARHGEF7, ASPH, ATAD1, ATAD3A, ATAD3C, ATG7, ATL3, ATP1A1, ATP1A2, ATP1A3, ATP1A4, ATP1B3, ATP2A1,
ATP2A2, ATP2A3, ATP2B1, ATP2B2, ATP2B3, ATP2B4, ATP4A, ATP5F1A, ATP5F1B, ATP6V1A, ATP6V1B2, ATP6V1G2, ATP6V1H, ATXN10, BABAM2, BAG6, BOLA2, BPNT1, BUB3, BZW2, CAB39, CALB1, CALCOCO2, CALM1, CALU,
CAMK2D, CAMK2G, CAND1, CANX, CAP1, CAPN2, CAPZA1, CAPZB, CARD9, CARS1, CAT, CCT2, CCT3, CCT5, CCT6A, CCT7, CCT8, CD44, CD63, CD9, CDC37, CDC42, CDCP1, CDIPT, CEP290,
CHI3L1, CKAP4, CKB, CKM, CKMT1A, CLGN, CLTA, CLTC, CNOT10, CNOT11, CNOT3, CNTNAP2, COBLL1, COLGALT1, COPA, COPB1, COPB2, COPE, COPG1, COPG2, CORO7, CPLX1, CPSF6, CPT1A, CREB3,
CRISPLD2, CSDE1, CSE1L, CST4, CSTA, CSTF3, CTNNA1, CTPS1, CTPS2, CUL4A, CUL4B, CYFIP1, CYFIP2, CYRIA, CYRIB, DARS1, DCD, DCTN2, DDAH1, DDB1, DDOST, DHCR24, DHCR7, DHX15, DHX9,
DLST, DNAJA1, DNAJA2, DNAJC9, DNM1, DNM1L, DNM2, DNM3, DOCK8, DPYSL2, DRC4, DSG1, DSP, DSTN, DTD1, DTYMK, DYNC1I2, DYNC1LI2, DYNLL1, ECH1, EEF1A1, EEF1D, EEF1G, EEF2, EFTUD2,
EHD1, EIF3B, EIF3D, EIF3F, EIF3H, EIF3M, EIF4A1, EIF4A2, EIF4G1, EIF4G3, EIF5A, ELMO2, EMD, ENO1, ENO3, EPB41L1, EPCAM, ERC2, ERGIC3, ERLIN1, ERLIN2, ESYT1, ESYT2, EXOC1, EXOC4,
EXOC5, EZR, FAF2, FAR1, FASN, FBXO2, FCHO2, FDFT1, FH, FKBP8, FLG2, FLNA, FLNB, FLNC, FSCN1, FYCO1, GALK1, GAPDH, GARS1, GART, GDI1, GDI2, GEMIN2, GEMIN4, GET3,
GFPT1, GFPT2, GMPS, GNA12, GNA13, GNAI1, GNAI2, GNAI3, GNAL, GNAO1, GNAS, GNAT3, GPA33, GPC4, GRB10, GRK2, GRK3, GSTM1, GUK1, HADHA, HADHB, HARS1, HAT1, HBA2, HEATR3,
HIRIP3, HLA-A, HNRNPA2B1, HNRNPD, HNRNPF, HNRNPH1, HNRNPM, HNRNPR, HRNR, HSP90AA1, HSP90AA2P, HSP90AA4P, HSP90AB1, HSP90AB2P, HSP90AB4P, HSP90B1, HSPA5, HSPA6, HSPA8, HSPA9, HSPB1, HSPD1, IARS1, IDH1, IDH2,
IGF2BP2, IGHG1, IKBIP, IKBKB, IKBKG, ILF3, ILKAP, IMMT, IMPDH2, IPO5, IPO7, IPO8, IPO9, IQCB1, IQGAP1, IQGAP3, ITGA11, ITGA2, ITGA3, ITGA6, ITGAV, ITGB1, ITGB2, ITGB4, ITGB5,
IWS1, KARS1, KCTD12, KHSRP, KIF5A, KIF5B, KIF5C, KLC1, KPNB1, KRAS, KTN1, LAMP1, LANCL1, LARS1, LCP1, LDHAL6A, LMAN2, LOX, LPCAT1, LRPPRC, LRRC8C, LTN1, M6PR, MAG, MAP1B,
MAPK1, MAPRE1, MARS1, MCAM, MCM2, MCM4, MCM6, MDH1, MIF, MOGS, MRPL16, MSH2, MSN, MSR1, MTA2, MUC13, MYH9, MYL12A, MYL6, MYL6B, MYO1A, MYO1C, MYO1E, MYO1F, NAP1L1,
NCAPG, NCKAP1L, NCSTN, NDUFS1, NEFM, NEK9, NIBAN1, NOMO1, NONO, NPM1, NRDC, NSF, NUCLEOLIN, NUDT3, NUP188, OGDH, OGDHL, OLA1, OPLAH, OTULINL, OXCT1, PABPC1, PABPC3, PABPC4, PAFAH1B1,
PAICS, PCBP1, PCBP2, PCP4, PCP4L1, PDCD10, PDCD6IP, PDHA1, PDHB, PDIA6, PEA15, PEBP1, PFDN2, PFKL, PFKP, PGAM1, PGD, PGK1, PHACTR4, PHGDH, PIP, PITPNB, PLA2G4A, PLAA, PLCB3,
PLEC, PLIN3, PLOD1, PLS1, PLS3, POLD1, PPA2, PPP1CA, PPP1CB, PPP1CC, PPP2CB, PPP2R2A, PPP3R1, PPT1, PRDX1, PRKACA, PRKACB, PRKAG1, PRKCD, PRKDC, PRMT1, PRMT5, PRR4, PSMA1, PSMA2,
PSMA3, PSMA4, PSMA5, PSMA6, PSMA7, PSMB1, PSMB2, PSMB3, PSMB5, PSMB6, PSMB7, PSMC3, PSMC4, PSMC5, PSMC6, PSMD1, PSMD11, PSMD12, PSMD13, PSMD14, PSMD2, PSMD3, PSMD6, PSMD7, PTGES2,
PTK2B, PTPN11, PTTG1IP, QARS, QDPR, RAB12, RAB14, RAB15, RAB1A, RAB35, RAB3C, RAB5C, RAB6A, RAB7A, RAC1, RAC2, RARS1, RBBP4, RCN2, RDX, RHOB, RNH1, RNPEP, RPLP0, RPS6KA1,
RPS6KA2, RPS6KA3, RRAS, RRBP1, RRM1, RSU1, SART3, SCAMP3, SCCPDH, SCFD2, SCYL1, SDCBP, SDHA, SEC16A, SEC23B, SEC63, SERPINB8, SERPINH1, SF3A1, SFXN3, SGPL1, SH3BGRL2, SH3BP1, SKP1, SLC1A5,
SLC25A11, SLC25A12, SLC25A13, SLC25A24, SLC25A3, SLC2A1, SLC2A14, SLC2A3, SLC3A2, SLC5A3, SLC7A1, SLC7A5, SMARCB1, SMN2, SPATA24, SPTAN1, SPTBN1, SQOR, SRP14, SRPRA, STAT3, STXBP1, STXBP2, SUN2, SURF4,
SVOPL, SYN2, SYNCRIP, SYNGR2, TARS1, TECR, TFRC, THBS1, TIMM50, TMPO, TNPO1, TNPO2, TOMM34, TOMM70, TPI1, TPP1, TRAP1, TRIM21, TRIM28, TRIP13, TUBA1A, TUBA1B, TUBA1C, TUBA4A, TUBA4B,
TUBAL3, TUBB, TUBB1, TUBB2A, TUBB3, TUBB4A, TUBB4B, TUBB6, TUBB8, TUFM, TWF2, UBA1, UBA7, UBC, UBE2K, UBE2V1, UBE3B, UBE3C, UBQLN2, UCHL1, UQCRC2, USP15, VAMP2, VARS1, VCP,
VDAC2, VPS35, WASHC4, WASHC5, WDR77, XPO1, XPO4, XPO7, XPOT, XRCC4, XRCC5, XRCC6, YBX1, YWHAB, ZMPSTE24, ZWILCH
